XY body
Rattus norvegicus, Gene Ontology annotations

A structure found in a male mammalian spermatocyte containing an unpaired X chromosome that has become densely heterochromatic, silenced and localized at the nuclear periphery.

Identifier: GO:0001741
Parent terms: is a sex chromosome
Aspect: cellular component
Evidence codes: IDA direct assay; IEA electronic annotation; ISO sequence orthology

Genes annotated directly (4):
- Daxx (death-domain associated protein): located in, IDA PMID:15349788
- Sumo1 (small ubiquitin-like modifier 1): located in, IDA PMID:15349788; IEA; ISO
- LOC120102380 (small ubiquitin-related modifier 1-like): located in, IEA
- Birc2 (baculoviral IAP repeat-containing 2): located in, IDA PMID:16343737

Genes annotated directly: located in, IEA; ISO (5):
Smarcc1, Hsf5, Pbx4, Dnmt3a, Dmrtc2

Genes annotated directly: located in, ISO (35):
- Brca1 (BRCA1, DNA repair associated)
- Hist1h2ac (histone cluster 1 H2A family member C)
- Rad18 (RAD18 E3 ubiquitin protein ligase)
- Ube2b (ubiquitin-conjugating enzyme E2B)
- Scml2 (Scm polycomb group protein like 2)
- Hist1h2ah (histone cluster 1 H2A family member H)
- LOC100910554 (histone H2A type 1-like)
- Hist2h2aa2 (histone cluster 2 H2A family member A2)
- H2ac25 (H2A clustered histone 25)
- H2ac23 (H2A clustered histone 23)
- Mael (maelstrom spermatogenic transposon silencer)
- Hist1h2ai (histone cluster 1, H2ai)
- H2ac4 (H2A clustered histone 4)
- H2ac12 (H2A clustered histone 12)
- H2ac18 (H2A clustered histone 18)
- Hist1h2af (histone cluster 1 H2A family member F)
- H2ax (H2A.X variant histone)
- Esco2 (establishment of sister chromatid cohesion N-acetyltransferase 2)
- H2ac20 (H2A clustered histone 20)
- hist1h2ail2 (histone cluster 1, H2ai-like2)
- Zcwpw1 (zinc finger CW-type and PWWP domain containing 1)
- Atr (ATR checkpoint kinase)
- Cdk2 (cyclin dependent kinase 2)
- Usp7 (ubiquitin specific peptidase 7)
- H2ac21 (H2A clustered histone 21)
- H2ac10 (H2A clustered histone 10)
- Hist1h2al1 (histone cluster 1 H2A family like 1)
- Plk4 (polo-like kinase 4)
- H2aj (H2A.J histone)
- Smarcb1 (SWI/SNF related BAF chromatin remodeling complex subunit B1)
- Ube2a (ubiquitin-conjugating enzyme E2A)
- Hist1h2an (histone cluster 1, H2an)
- Spdya (speedy/RINGO cell cycle regulator family member A)
- Sin3b (SIN3 transcription regulator family member B)
- H2ac1 (H2A clustered histone 1)

Shown not to apply (1):
- Mael : located in, ISO
